microRNA set: intracellular copper ion homeostasis (GO:0006878)
Species: Homo sapiens
Database: miEAA, GO Annotations indirect mature

microRNAs (381):
hsa-let-7a-2-3p, hsa-let-7a-5p, hsa-let-7c-3p, hsa-let-7d-5p, hsa-let-7g-3p, hsa-miR-1-3p, hsa-miR-101-3p, hsa-miR-106a-3p, hsa-miR-106a-5p, hsa-miR-106b-5p, hsa-miR-122-5p, hsa-miR-1229-5p, hsa-miR-1234-3p, hsa-miR-1237-3p, hsa-miR-1238-3p, hsa-miR-124-5p, hsa-miR-1257, hsa-miR-125b-1-3p, hsa-miR-1260a, hsa-miR-1260b, hsa-miR-1276, hsa-miR-1277-5p, hsa-miR-1282, hsa-miR-1285-3p, hsa-miR-1289,
hsa-miR-129-5p, hsa-miR-1295b-3p, hsa-miR-1297, hsa-miR-1303, hsa-miR-1304-3p, hsa-miR-1305, hsa-miR-130a-3p, hsa-miR-130b-3p, hsa-miR-143-3p, hsa-miR-144-3p, hsa-miR-148a-3p, hsa-miR-148b-3p, hsa-miR-150-5p, hsa-miR-153-3p, hsa-miR-15a-5p, hsa-miR-15b-5p, hsa-miR-16-5p, hsa-miR-17-5p, hsa-miR-1827, hsa-miR-186-3p, hsa-miR-188-3p, hsa-miR-190a-3p, hsa-miR-1910-3p, hsa-miR-1911-5p, hsa-miR-192-5p,
hsa-miR-193b-3p, hsa-miR-195-5p, hsa-miR-196a-3p, hsa-miR-196a-5p, hsa-miR-197-5p, hsa-miR-203a-3p, hsa-miR-20a-5p, hsa-miR-20b-5p, hsa-miR-2117, hsa-miR-215-5p, hsa-miR-221-5p, hsa-miR-222-3p, hsa-miR-222-5p, hsa-miR-223-5p, hsa-miR-224-3p, hsa-miR-23a-3p, hsa-miR-24-3p, hsa-miR-2467-3p, hsa-miR-25-3p, hsa-miR-2681-5p, hsa-miR-26a-5p, hsa-miR-26b-5p, hsa-miR-27a-3p, hsa-miR-27b-3p, hsa-miR-296-3p,
hsa-miR-297, hsa-miR-298, hsa-miR-29a-3p, hsa-miR-29b-3p, hsa-miR-29c-3p, hsa-miR-301a-3p, hsa-miR-301b-3p, hsa-miR-302a-3p, hsa-miR-302a-5p, hsa-miR-302b-3p, hsa-miR-302b-5p, hsa-miR-302c-3p, hsa-miR-302d-3p, hsa-miR-302d-5p, hsa-miR-302e, hsa-miR-3064-3p, hsa-miR-3065-5p, hsa-miR-30b-5p, hsa-miR-30c-5p, hsa-miR-31-5p, hsa-miR-3120-3p, hsa-miR-3120-5p, hsa-miR-3121-5p, hsa-miR-3124-3p, hsa-miR-3132,
hsa-miR-3135b, hsa-miR-3147, hsa-miR-3156-3p, hsa-miR-3182, hsa-miR-3186-5p, hsa-miR-3187-5p, hsa-miR-3189-3p, hsa-miR-3198, hsa-miR-32-5p, hsa-miR-320a-3p, hsa-miR-320b, hsa-miR-320c, hsa-miR-320d, hsa-miR-324-5p, hsa-miR-328-3p, hsa-miR-335-3p, hsa-miR-335-5p, hsa-miR-338-5p, hsa-miR-340-5p, hsa-miR-3529-3p, hsa-miR-3606-5p, hsa-miR-3609, hsa-miR-3612, hsa-miR-3613-5p, hsa-miR-3616-3p,
hsa-miR-3620-3p, hsa-miR-363-3p, hsa-miR-3646, hsa-miR-3652, hsa-miR-3662, hsa-miR-3666, hsa-miR-367-3p, hsa-miR-3672, hsa-miR-3674, hsa-miR-3680-3p, hsa-miR-3680-5p, hsa-miR-3688-3p, hsa-miR-372-3p, hsa-miR-373-3p, hsa-miR-382-5p, hsa-miR-3908, hsa-miR-3924, hsa-miR-3940-5p, hsa-miR-3945, hsa-miR-3978, hsa-miR-409-3p, hsa-miR-423-3p, hsa-miR-424-3p, hsa-miR-424-5p, hsa-miR-4252,
hsa-miR-4253, hsa-miR-4255, hsa-miR-4261, hsa-miR-4273, hsa-miR-4284, hsa-miR-4294, hsa-miR-4295, hsa-miR-4309, hsa-miR-431-5p, hsa-miR-4311, hsa-miR-4320, hsa-miR-4327, hsa-miR-4422, hsa-miR-4423-5p, hsa-miR-4424, hsa-miR-4425, hsa-miR-4429, hsa-miR-4430, hsa-miR-4433b-3p, hsa-miR-4436b-5p, hsa-miR-4465, hsa-miR-4477a, hsa-miR-448, hsa-miR-4484, hsa-miR-4495,
hsa-miR-4501, hsa-miR-4507, hsa-miR-450b-3p, hsa-miR-450b-5p, hsa-miR-4517, hsa-miR-4524a-3p, hsa-miR-4524b-3p, hsa-miR-4534, hsa-miR-4537, hsa-miR-4539, hsa-miR-454-3p, hsa-miR-455-3p, hsa-miR-4668-3p, hsa-miR-4682, hsa-miR-4693-3p, hsa-miR-4695-5p, hsa-miR-4698, hsa-miR-4708-5p, hsa-miR-4709-3p, hsa-miR-4710, hsa-miR-4712-3p, hsa-miR-4715-3p, hsa-miR-4716-5p, hsa-miR-4719, hsa-miR-4724-5p,
hsa-miR-4731-5p, hsa-miR-4732-5p, hsa-miR-4738-3p, hsa-miR-4763-5p, hsa-miR-4770, hsa-miR-4776-3p, hsa-miR-4786-5p, hsa-miR-4793-3p, hsa-miR-4796-3p, hsa-miR-4798-3p, hsa-miR-484, hsa-miR-490-3p, hsa-miR-490-5p, hsa-miR-493-5p, hsa-miR-495-3p, hsa-miR-497-5p, hsa-miR-5004-3p, hsa-miR-500a-5p, hsa-miR-500b-3p, hsa-miR-5011-5p, hsa-miR-504-3p, hsa-miR-506-5p, hsa-miR-507, hsa-miR-5088-3p, hsa-miR-5089-5p,
hsa-miR-5093, hsa-miR-511-3p, hsa-miR-511-5p, hsa-miR-512-3p, hsa-miR-516a-5p, hsa-miR-5189-5p, hsa-miR-519a-3p, hsa-miR-519b-3p, hsa-miR-519c-3p, hsa-miR-519d-3p, hsa-miR-520a-3p, hsa-miR-520b-3p, hsa-miR-520c-3p, hsa-miR-520d-3p, hsa-miR-520e-3p, hsa-miR-520g-3p, hsa-miR-520h, hsa-miR-522-3p, hsa-miR-526b-3p, hsa-miR-526b-5p, hsa-miR-532-3p, hsa-miR-545-5p, hsa-miR-548a-3p, hsa-miR-548aa, hsa-miR-548ac,
hsa-miR-548ad-3p, hsa-miR-548ae-3p, hsa-miR-548ah-3p, hsa-miR-548ah-5p, hsa-miR-548aj-3p, hsa-miR-548aj-5p, hsa-miR-548am-3p, hsa-miR-548ap-3p, hsa-miR-548aq-3p, hsa-miR-548ar-3p, hsa-miR-548av-3p, hsa-miR-548az-3p, hsa-miR-548bb-3p, hsa-miR-548c-3p, hsa-miR-548d-3p, hsa-miR-548e-3p, hsa-miR-548f-3p, hsa-miR-548f-5p, hsa-miR-548g-5p, hsa-miR-548h-3p, hsa-miR-548j-3p, hsa-miR-548t-3p, hsa-miR-548x-3p, hsa-miR-548x-5p, hsa-miR-548z,
hsa-miR-551b-5p, hsa-miR-553, hsa-miR-557, hsa-miR-5579-5p, hsa-miR-5580-3p, hsa-miR-5582-3p, hsa-miR-5583-3p, hsa-miR-5584-3p, hsa-miR-5584-5p, hsa-miR-5589-5p, hsa-miR-567, hsa-miR-5680, hsa-miR-5682, hsa-miR-5688, hsa-miR-5696, hsa-miR-579-3p, hsa-miR-583, hsa-miR-587, hsa-miR-607, hsa-miR-6073, hsa-miR-6088, hsa-miR-612, hsa-miR-615-3p, hsa-miR-616-5p, hsa-miR-619-5p,
hsa-miR-624-5p, hsa-miR-635, hsa-miR-642b-5p, hsa-miR-6499-3p, hsa-miR-650, hsa-miR-6501-5p, hsa-miR-6502-3p, hsa-miR-6504-3p, hsa-miR-6506-5p, hsa-miR-6509-3p, hsa-miR-651-3p, hsa-miR-6511a-5p, hsa-miR-6511b-5p, hsa-miR-6512-3p, hsa-miR-6513-3p, hsa-miR-6513-5p, hsa-miR-6514-5p, hsa-miR-6516-5p, hsa-miR-652-3p, hsa-miR-664b-3p, hsa-miR-665, hsa-miR-670-3p, hsa-miR-6720-5p, hsa-miR-6722-5p, hsa-miR-6728-5p,
hsa-miR-6740-5p, hsa-miR-6747-3p, hsa-miR-6755-3p, hsa-miR-6774-5p, hsa-miR-6776-3p, hsa-miR-6778-3p, hsa-miR-6780a-3p, hsa-miR-6802-3p, hsa-miR-6807-5p, hsa-miR-6811-5p, hsa-miR-6823-5p, hsa-miR-6830-3p, hsa-miR-6832-5p, hsa-miR-6835-3p, hsa-miR-6838-5p, hsa-miR-6839-3p, hsa-miR-6840-3p, hsa-miR-6849-3p, hsa-miR-6860, hsa-miR-6862-5p, hsa-miR-6864-3p, hsa-miR-6867-5p, hsa-miR-6868-5p, hsa-miR-6871-3p, hsa-miR-6881-3p,
hsa-miR-6890-3p, hsa-miR-6894-3p, hsa-miR-7-1-3p, hsa-miR-7-2-3p, hsa-miR-7107-5p, hsa-miR-7111-3p, hsa-miR-7113-5p, hsa-miR-7156-5p, hsa-miR-744-3p, hsa-miR-766-3p, hsa-miR-769-3p, hsa-miR-7703, hsa-miR-7855-5p, hsa-miR-8055, hsa-miR-8057, hsa-miR-8073, hsa-miR-8077, hsa-miR-8082, hsa-miR-877-5p, hsa-miR-890, hsa-miR-892c-5p, hsa-miR-9-5p, hsa-miR-924, hsa-miR-92a-3p, hsa-miR-92b-3p,
hsa-miR-93-3p, hsa-miR-93-5p, hsa-miR-939-3p, hsa-miR-944, hsa-miR-95-5p, hsa-miR-98-5p
